negative regulation of vascular associated smooth muscle cell differentiation (GO:1905064)
Rattus norvegicus, miEAA, GO Annotations indirect mature

microRNAs (2):
- rno-miR-21-5p
- rno-miR-499-5p
